GO term: commissural neuron axon guidance
Species: Macaca mulatta
Database: Gene Ontology annotations
Description: The process in which the migration of an axon growth cone of a commissural neuron is directed to its target in the brain in response to a combination of attractive and repulsive cues.
Identifier: GO:0071679
Synonyms: commissural neuron axon pathfinding
Parent terms: is a axon guidance
Aspect: biological process
Evidence codes: IBA biological aspect of ancestor; IEA electronic annotation

Genes annotated directly (1):
- SMO (smoothened, frizzled class receptor): involved in, IBA

Genes annotated directly: involved in, IEA (6):
ADAM17 EPHB2 NELL2 NFIB ROBO3 VEGFA
